# ELF2 (E74 like ETS transcription factor 2)

Organism: Homo sapiens
Source: ChEA3 tissue library, brain
Content: genes co-expressed with the factor in samples of this tissue

Co-expressed genes (300):
HTN1, KMT2C, GALR1, CYSLTR1, ALPK1, WDPCP, CTD-2554C21.2, CFAP69, CCDC125, ZC3H11D, KCNE4, AKR1B15, AL023806.1, ASB3, KYNU, TPH2, ZNF292, KLHL24, RP11-568K15.1, LDHAL6CP, DENND1B, SULT1B1, ACOT11, RASEF, PCDHA4,
FSIP2, ATM, ADGRF1, DELEC1, RP11-749H20.3, TCF23, ARHGAP15, POTEC, REXO1L1P, TMEM212, PCDHGA8, ZBTB10, PCF11, TMEM182, ACSM2A, RDH16, RP11-455G16.1, CHD9, CLN5, AGO3, ZNF121, RP11-484L7.2, PHIP, ASTN2, AP002962.1,
ORC4, SPATA6L, TCAF2, TIGD1, PARP15, UGT2A1, TBC1D8B, PUS7L, PROM2, GABPB2, KLRD1, TEX9, ERVW-1, ZNF562, TNFRSF9, SFT2D2, PLIN5, SHISA9, MYLK3, IYD, BAZ2B, SLC22A25, LRRIQ1, MORC4, RANBP17,
PCMTD1, HELB, SLC5A1, HNRNPH1, PPIG, CFAP54, ZNF471, DOCK7, LRRC37A14P, CA5B, EYS, KMT2E, SLFN12L, AMD1P4, TMEM236, RSPH3, OPRM1, ZSCAN30, ITK, INSL6, EIF4E, NPHP3, C8orf34, GADL1, XAF1,
INTS6, CCDC14, PHC3, IKZF3, ZNF638, ZBTB20, SRGAP3, KPNA5, ATP10B, ABCA6, MGA, RP1-76C18.1, OPHN1, PIK3R4, ZNF626, PKD1L2, RGPD5, ARID4A, ANKRD36C, CHP2, NECTIN4, POLR2J3, CCDC122, CYP3A5, FAM241A,
RPAP2, NXNL2, UGT1A1, TET2, CTCFL, SLC33A1, PPIP5K2, HLTF, TOGARAM2, ADGRD2, RP11-124L9.2, ATP9B, LINC02898, ANKRD36, PGAP1, EPPIN, TRAPPC3L, RP11-386I23.1, RB1CC1, REL, KCNK6, BIRC6, CFTR, RP11-153M7.3, NEDD4,
FCRL5, CRLF3, AC009060.1, ZNF382, GSG1, NBEAL1, GCSAML, TMEM45A, FAM227A, TEX35, F2RL3, EMX2, EFCAB3, RPS6KA5, RPL35AP23, ZDHHC15, ALG10B, MPV17L, LCOR, ZNF451, PCBD2, CROCCP3, STRN3, CCDC38, ARID2,
NOX5, ERO1A, KIAA0232, AC008072.1, MDM4, MGAT4C, NOS1, OR8B4, AL365202.1, SPTLC3, BLOC1S6, SDCCAG8, BMS1P1, CCDC169, AF228730.13, FRK, ZNF519, DYNAP, EFCAB6, ZNF621, PDK1, RP11-1023L17.1, SACK1F, TECRL, ODF2L,
KCNA7, G6PC1, CHD7, CASP8, MMS22L, CYSLTR2, FSD1L, FAM111A, FCAR, CLLU1, CPN2, TCF4, ANKRD36BP2, MIPOL1, TRDMT1, PDE6A, FBXO15, PRDM7, NIBAN3, ADGRE2, SIGLEC11, SLC30A2, TRA2A, DNAH7, ZNF793,
ZFP14, FAM228B, RP11-307A17.2, OR8B6P, PLEKHA5, SERPINA10, ZNF891, COLEC11, TNRC6B, ADAMTSL3, WFDC1, CFLAR, RIF1, GLB1L3, ZNF532, TRPM7, TLK1, MOSPD2, AKAP13, SREK1, HNF4A, LRRC37A2, HCAR1, CREB5, RP11-9J18.1,
WTIP, RP11-359P18.5, XRRA1, ALMS1, FBXL4, BOD1P2, USP37, CYP2B7P, JMJD1C, ABCC9, DBT, LRRC74B, NSD3, POU5F2, HDAC9, CYB5R5, MCOLN3, GRM6, CTD-2206N4.4, HERC4, CAPS2, GPCPD1, NANOG, GTF2IP7, ZNF665,
NBEA, KLF8, TRPV3, TUT4, METTL8, ACSM2B, RP11-169K19.1, CEP192, CTC-281F24.3, DOCK11, UTY, HTRA4, TASL, CSPG4P12, SCART1, CCNT1, DDX18, NPAP1, LCORL, SYNE2, FABP2, PTBP2, CARF, FAM151B, HTN3
